Set: Atopic dermatitis
Species: Homo sapiens
Database: Enrichr library Jensen DISEASES
Set type: genes associated with a disease
Resource: http://diseases.jensenlab.org/

Genes (22):
OVOL1, ZNF365, ACTL9, IL13, FLG, CLEC16A, NCF4, GLB1, ADO, RNASEH2C, KIF3A, TSBP1, ATP6V1G2, IL18R1, GPSM3, LRRC32, OR10A3, EMSY, BCL2L11, CCDC80, A4D1Z2, CYP24A1
